Organism: Mus musculus (genes given as human orthologs)
Source: Harmonizome dataset ENCODE Histone Modification Site Profiles (part 2 of 2)
Set type: histone modification site profile
Association: gene-histone modification site profile associations by modification of histone near gene in cell line
Measurement: histone DNA-binding by ChIP-seq

Genes, continued:
MSN, MTA2, MTA3, MTAP, MTARC2, MTF1, MTF2, MTFR1, MTG1, MTMR12, MTREX, MTRF1L, MTRFR, MTSS1, MTTP, MUS81, MVB12B, MVP, MX2, MXD4, MXRA7, MYB, MYC, MYD88, MYEF2,
MYL10, MYL11, MYL12A, MYL6, MYL6B, MYLIP, MYNN, MYO1C, MYO1F, MYO1G, MZF1, MZT2A, N4BP2, N4BP2L1, N4BP2L2, NAA10, NAA15, NAA16, NAA38, NAA50, NAA80, NAB2, NABP1, NABP2, NACA,
NADSYN1, NAGK, NAIF1, NANOS3, NAP1L4, NARF, NAT8, NBEAL2, NBR1, NCALD, NCAPD2, NCAPD3, NCAPH, NCAPH2, NCF1, NCK1, NCK2, NCKAP1L, NCOA1, NCOA2, NCSTN, NDC80, NDE1, NDFIP1, NDOR1,
NDRG2, NDST1, NDUFA13, NDUFA2, NDUFA6, NDUFAF3, NDUFB11, NDUFS3, NDUFS4, NDUFS5, NDUFS6, NDUFS7, NDUFV2, NDUFV3, NEAT1, NEDD1, NEDD9, NEIL1, NEK11, NEK8, NELFA, NEMP1, NEMP2, NEU1, NEURL2,
NEURL3, NEURL4, NFAT5, NFATC3, NFE2L2, NFKB2, NFKBIA, NFKBID, NFKBIL1, NFS1, NFU1, NFX1, NFYA, NGDN, NHEJ1, NHERF1, NHLRC3, NIPBL, NKAP, NKAPD1, NKRF, NLRC3, NME1, NME3, NMI,
NMNAT3, NNT, NOA1, NOAZFP, NOL12, NOL7, NONO, NOP14, NOP2, NOP53, NOP56, NOSIP, NOTCH1, NPAS2, NPAT, NPEPPS, NPFF, NPTN, NR1H2, NR2C2, NRBP1, NRDC, NRDE2, NRF1, NRIP1,
NRON, NRROS, NSG2, NSMAF, NSMCE1, NSMCE4A, NSUN3, NSUN4, NT5C3A, NT5C3B, NTAN1, NUB1, NUCLEOLIN, NUDCD1, NUDCD3, NUDT1, NUDT14, NUDT19, NUDT5, NUDT6, NUDT9, NUFIP2, NUMA1, NUP153, NUP205,
NUP50, NUP58, NUP62, NUP98, NVL, NWD1, NXPE3, NXT2, NYAP1, OARD1, OAS3, OASL, ODF2L, ODR4, OGA, OGDH, OGFR, OGT, OLFML3, OPA3, OR2T8, OR4E2, ORAI2, ORC4, ORC5,
OSBPL11, OSBPL8, OSGEP, OSM, OST4, OTUB1, OTUD1, OTUD4, OTUD5, OXNAD1, OXSR1, P2RX4, P2RY10, P2RY12, P2RY14, PABIR1, PABPC1, PACS1, PADI3, PAFAH1B1, PAFAH1B3, PAG1, PAGR1, PAICS, PAIP1,
PAIP2, PAK1IP1, PAK2, PAN2, PAN3, PANK2, PANX1, PAPOLA, PAPOLG, PAQR7, PARD6A, PARG, PARP10, PARP11, PARP2, PARP3, PARP4, PARP8, PARP9, PARVG, PATL1, PATZ1, PAXBP1, PAXX, PCBD2,
PCBP1, PCED1A, PCED1B, PCF11, PCID2, PCIF1, PCM1, PCMTD1, PCNA, PCNT, PCNX3, PCSK7, PDAP1, PDCD11, PDCD2, PDCD4, PDCD5, PDCL, PDE12, PDF, PDHA1, PDIA3, PDIA4, PDIK1L, PDK1,
PDLIM1, PDLIM2, PDPK1, PDS5A, PDS5B, PDXK, PDZD11, PEAK1, PELI1, PEX12, PEX13, PEX16, PEX2, PEX3, PEX6, PEX7, PFKFB1, PFKFB3, PFKM, PFKP, PFN1, PGAP3, PGBD1, PGGHG, PGK1,
PGLS, PGLYRP2, PGM2L1, PGPEP1L, PGRMC1, PHB2, PHC1, PHF12, PHF19, PHF2, PHF20L1, PHF21A, PHF23, PHF5A, PHF6, PHF7, PHF8, PHIP, PHLDA1, PHLDB3, PHPT1, PHTF1, PHYKPL, PI4K2A, PI4KB,
PIAS2, PIAS4, PICALM, PIERCE2, PIGL, PIGM, PIGP, PIGV, PIGX, PIH1D1, PIH1D2, PIK3CG, PIK3IP1, PIK3R1, PIK3R2, PIK3R3, PIK3R5, PIM1, PINK1, PIP4K2A, PIP4K2B, PIP4P2, PIP5K1C, PITPNC1, PITPNM2,
PJA1, PKD1, PKM, PKN1, PKNOX1, PLA2G6, PLAAT3, PLAGL2, PLCB2, PLCG1, PLCL2, PLCXD2, PLEKHA2, PLEKHA4, PLEKHB2, PLEKHF1, PLEKHF2, PLEKHJ1, PLEKHO1, PLXDC2, PLXND1, PMEL, PMF1, PML, PMM2,
PNISR, PNO1, PNP, PNPLA7, PNRC1, PNRC2, POFUT1, POFUT4, POGZ, POLD4, POLDIP3, POLE4, POLG2, POLH, POLI, POLK, POLM, POLN, POLR2A, POLR2B, POLR2H, POLR3B, POLR3C, POLR3E, POLR3G,
PON2, POT1, POU2AF1, POU2F1, PPA2, PPARGC1B, PPAT, PPCDC, PPHLN1, PPIA, PPIL1, PPIL2, PPIL3, PPIP5K2, PPM1B, PPM1D, PPM1H, PPM1K, PPOX, PPP1CA, PPP1CB, PPP1CC, PPP1R10, PPP1R11, PPP1R12B,
PPP1R12C, PPP1R14B, PPP1R15A, PPP1R15B, PPP1R16A, PPP1R3B, PPP1R3F, PPP1R9B, PPP2CA, PPP2R1A, PPP2R2D, PPP2R3C, PPP2R5A, PPP2R5B, PPP3CB, PPP3R1, PPP4C, PPP4R1, PPP4R3A, PPP4R3B, PPP6R3, PPT1, PPT2, PPTC7, PQBP1,
PRADC1, PRAMEF8, PRCC, PRCP, PRDM15, PRDX1, PRDX5, PRDX6, PREX1, PRKAG1, PRKCB, PRKCQ, PRKD2, PRKX, PRMT1, PRMT2IP, PRMT5, PRORP, PROSER1, PRP4K, PRPF18, PRPF38B, PRPF40A, PRPF6, PRPS2,
PRR11, PRR12, PRR13, PRR29, PRR3, PRRC2A, PRRC2B, PRRC2C, PRRG1, PRRG2, PRRT1, PRRT2, PRSS57, PRUNE1, PSD4, PSEN1, PSENEN, PSIP1, PSKH1, PSMA2, PSMA3, PSMA6, PSMA7, PSMB1, PSMB10,
PSMB8, PSMB9, PSMC1, PSMC2, PSMC3IP, PSMC6, PSMD4, PSMD5, PSMG1, PSMG2, PSMG4, PSPC1, PSPH, PSTPIP1, PTAR1, PTBP1, PTBP3, PTCD1, PTCH1, PTCRA, PTEN, PTGER4, PTGES3, PTGR3, PTK2B,
PTMA, PTOV1, PTP4A1, PTP4A2, PTPN2, PTPN22, PTPN6, PTPN7, PTPRC, PTPRCAP, PTPRVP, PTRHD1, PUF60, PUM2, PURA, PURB, PUS10, PUSL1, PVR, PWP2, PWWP2A, PXMP4, PYCARD, QKI, QRICH1,
R3HDM1, RAB10, RAB11B, RAB14, RAB19, RAB1A, RAB1B, RAB21, RAB27A, RAB2A, RAB30, RAB33B, RAB3GAP1, RAB40C, RAB5A, RAB5B, RAB5IF, RAB8A, RABAC1, RABIF, RAC2, RACK1, RAD18, RAD21, RAD50,
RAD51C, RAD51D, RAD9A, RAF1, RAG1, RAG2, RAI1, RALGAPA1, RALGPS2, RALY, RANBP2, RANBP9, RAP1A, RAP1B, RAP1GDS1, RAP2C, RASA1, RASA2, RASAL1, RASAL3, RASGRP1, RASGRP2, RASSF1, RASSF2, RB1,
RB1CC1, RBBP4, RBBP7, RBCK1, RBIS, RBKS, RBL1, RBL2, RBM10, RBM12, RBM15, RBM17, RBM25, RBM26, RBM27, RBM3, RBM33, RBM39, RBM43, RBM4B, RBM5, RBM6, RBM7, RBMX, RBMXL1,
RBX1, RCBTB1, RCBTB2, RCC2, RCHY1, RCOR1, RCOR2, RCSD1, RDH10, RDM1, RDX, REEP4, REL, RELA, RESF1, REST, RETREG2, REV3L, REXO4, RFESD, RFTN1, RFX1, RFX3, RFX5, RFX7,
RFXANK, RGL2, RGS1, RGS14, RGSL1, RHBDD1, RHBDD3, RHEB, RHOA, RHOBTB2, RHOG, RHOH, RHOT2, RIBC1, RIC8A, RIC8B, RIGI, RILPL2, RINL, RIOK3, RIPK1, RIPK2, RIPOR1, RIPOR2, RLIM,
RMC1, RMDN1, RMI1, RMI2, RMND1, RMND5B, RMRP, RNASE10, RNASE4, RNASEH2A, RNASEK, RNF103, RNF111, RNF114, RNF115, RNF125, RNF130, RNF139, RNF141, RNF145, RNF146, RNF166, RNF168, RNF170, RNF181,
RNF19A, RNF214, RNF24, RNF34, RNF38, RNF4, RNF41, RNF44, RNF5, RNF6, RNH1, RNPC3, RNPEPL1, RNPS1, RNU11, RNU12, ROCK1, ROCK2, ROMO1, RP9, RPAP2, RPF1, RPL10, RPL12, RPL13A,
RPL23A, RPL27A, RPL28, RPL29, RPL3, RPL30, RPL31, RPL36, RPL36A, RPL37A, RPL38, RPL39, RPL41, RPL7, RPLP1, RPP14, RPP21, RPPH1, RPRD2, RPS14, RPS15, RPS15A, RPS18, RPS19, RPS24,
RPS25, RPS27A, RPS27L, RPS29, RPS3A, RPS4X, RPS6, RPS6KA3, RPS9, RRAD, RRAGA, RRAGD, RREB1, RRP9, RSBN1, RSBN1L, RSF1, RSRC2, RTF1, RTF2, RTN3, RTP4, RUFY1, RUNX1, RWDD1,
RWDD2B, S100A10, S100A2, S1PR4, SACM1L, SAMD10, SAMD4B, SAMD8, SAP30, SARAF, SART1, SART3, SASH3, SAT1, SATB1, SAYSD1, SBK1, SCAF8, SCAI, SCAMP4, SCAND1, SCAPER, SCARB2, SCARNA17, SCARNA2,
SCD5, SCFD1, SCG5, SCML4, SCN2B, SCO2, SCYL3, SDCCAG8, SDE2, SDF2, SDF4, SDHAF1, SDHAF2, SEC11C, SEC22C, SEC23A, SEC23B, SEC24B, SEC24C, SEC61A1, SEC61B, SEC61G, SEC62, SEC63, SEH1L,
SELENOH, SELENOP, SELENOT, SELL, SEM1, SEMA4D, SENP1, SENP6, SENP7, SEPHS1, SEPTIN1, SEPTIN2, SEPTIN6, SEPTIN7, SERBP1, SERINC1, SERINC3, SERINC5, SERPINB6, SERPINB9, SERTAD3, SESN1, SESN3, SET, SETD1B,
SETD2, SETD3, SETD4, SETD5, SETD7, SETDB2, SETMAR, SETX, SF1, SF3A2, SF3B1, SF3B3, SF3B4, SFPQ, SFT2D2, SFT2D3, SFXN3, SGF29, SGO1, SGPP1, SGSM2, SH2B1, SH2D1A, SH2D2A, SH2D3C,
SH3BGRL, SH3BP1, SH3BP5L, SH3GL1, SH3GLB1, SH3GLB2, SHARPIN, SHLD1, SHOC2, SIDT1, SIDT2, SIKE1, SIN3A, SINHCAF, SIPA1, SIRT6, SIT1, SKA2, SKAP1, SKIL, SLA, SLA2, SLAIN1, SLAMF1, SLC10A7,
SLC12A4, SLC12A6, SLC14A1, SLC16A1, SLC16A5, SLC16A6, SLC17A5, SLC17A9, SLC20A1, SLC20A2, SLC22A5, SLC22A8, SLC25A12, SLC25A14, SLC25A17, SLC25A23, SLC25A25, SLC25A28, SLC25A37, SLC25A38, SLC25A39, SLC25A40, SLC25A43, SLC25A45, SLC25A5,
SLC25A51, SLC25A53, SLC29A3, SLC2A1, SLC30A6, SLC30A7, SLC33A2, SLC35A4, SLC35A5, SLC35B4, SLC35D1, SLC35E2A, SLC37A1, SLC37A2, SLC38A1, SLC38A2, SLC38A9, SLC39A10, SLC39A8, SLC3A2, SLC41A3, SLC43A1, SLC43A2, SLC44A2, SLC4A2,
SLC5A6, SLC6A19, SLC6A6, SLC71A2, SLC75A1, SLC7A11, SLC9A6, SLC9A8, SLC9A9, SLFN12, SLFN13, SLFN5, SLTM, SLX1B, SLX4IP, SMAD3, SMAD5, SMAD7, SMARCA4, SMARCA5, SMARCC1, SMARCD2, SMC1A, SMC4, SMCHD1,
SMCR8, SMDT1, SMG1, SMG5, SMG6, SMG7, SMG9, SMIM13, SMIM14, SMIM19, SMIM24, SMIM5, SMIM7, SMPDL3A, SMS, SMYD3, SNAPC5, SNHG1, SNHG3, SNHG5, SNHG8, SNORA24, SNORA3A, SNORA65, SNORA70,
SNORD104, SNORD110, SNORD2, SNORD32A, SNORD35B, SNORD42B, SNORD43, SNORD49A, SNORD49B, SNORD4A, SNORD61, SNORD65, SNORD96A, SNRNP200, SNRNP35, SNRPA, SNRPB, SNRPD3, SNU13, SNW1, SNX1, SNX14, SNX15, SNX20, SNX3,
SNX30, SNX5, SOCS1, SOCS5, SON, SOX4, SP1, SP140, SP2, SP3, SP4, SPAG7, SPAG9, SPATA1, SPATA2, SPATA6, SPDL1, SPEF2, SPG7, SPICE1, SPIN1, SPINT2, SPN, SPNS3, SPO11,
SPOP, SPPL2A, SPR, SPRED2, SPTY2D1, SQSTM1, SRD5A3, SREBF2, SRGN, SRP19, SRPK2, SRR, SRRM1, SRRT, SRSF1, SRSF10, SRSF2, SRSF3, SRSF4, SRSF5, SRSF6, SRSF7, SS18L1, SSB, SSBP1,
SSBP2, SSBP3, SSBP4, SSH1, SSH2, SSR2, SSR4, SSU72, ST13, ST3GAL1, ST3GAL4, ST6GAL1, ST7L, ST8SIA4, STAG1, STAG2, STAM, STAM2, STAMBPL1, STAP1, STARD3, STAT1, STAT4, STAT5A, STAT6,
STAU1, STEEP1, STIM1, STIM2, STING1, STIP1, STK10, STK17B, STK24, STK26, STK38, STKLD1, STMN1, STN1, STOML1, STPG2, STRADA, STRN3, STT3A, STT3B, STX11, STX16, STX4, STX5, STXBP3,
SUCO, SUGCT, SUGP2, SUGT1, SUMO1, SUMO2, SUMO3, SUOX, SUPT16H, SUPT4H1, SUPT5H, SUPT6H, SURF4, SURF6, SUSD6, SUZ12, SYDE1, SYF2, SYK, SYNCRIP, SYNE3, SYNJ2BP, SYPL1, SYT3, SYTL1,
SYVN1, TAB1, TACC1, TACC3, TADA3, TAF11, TAF12, TAF5L, TAF7, TAFAZZIN, TAGLN2, TAOK2, TAP1, TAP2, TAPBP, TAPT1, TARBP2, TARDBP, TASOR, TATDN2, TAX1BP1, TBC1D10B, TBC1D10C, TBC1D15, TBC1D17,
TBC1D22B, TBC1D2B, TBC1D32, TBC1D5, TBCC, TBCE, TBCK, TBL1X, TBL1XR1, TBP, TBXA2R, TCAIM, TCEANC, TCEANC2, TCF12, TCF25, TCF3, TCOF1, TCP1, TCP11L2, TCTA, TDP1, TDP2, TDRD3, TDRP,
TECPR1, TECR, TEDC1, TEFM, TENT4A, TENT4B, TERF1, TERF2, TESPA1, TEX14, TEX22, TEX261, TEX9, TFAM, TFAP4, TFB2M, TGFB1, TGFBR1, TGFBR2, TGFBRAP1, TGOLN2, TGS1, THAP1, THAP12, THAP2,
THAP6, THAP7, THCYTX, THEM6, THEMIS, THOC1, THOC2, THRAP3, THUMPD3, THY1, TIA1, TICAM1, TIGD2, TIMELESS, TIMM10B, TIMM17B, TIMM22, TIMM23, TIMM9, TIMMDC1, TINF2, TIPE1, TIPE2, TJAP1, TJP3,
TK1, TK2, TKFC, TLCD1, TLE4, TLE5, TLK1, TLK2, TLN1, TLR4, TLR6, TLR7, TM4SF5, TM9SF1, TM9SF2, TM9SF3, TM9SF4, TMC5, TMC6, TMC8, TMCO1, TMCO4, TMCO6, TMED2, TMEM106B,
TMEM107, TMEM11, TMEM116, TMEM120B, TMEM123, TMEM128, TMEM129, TMEM131L, TMEM138, TMEM140, TMEM144, TMEM147, TMEM14A, TMEM14C, TMEM164, TMEM167B, TMEM176A, TMEM176B, TMEM179B, TMEM185A, TMEM186, TMEM191C, TMEM192, TMEM198B, TMEM203,
TMEM216, TMEM217, TMEM221, TMEM222, TMEM223, TMEM230, TMEM240, TMEM242, TMEM250, TMEM253, TMEM263, TMEM268, TMEM33, TMEM38A, TMEM40, TMEM42, TMEM50A, TMEM59, TMEM62, TMEM64, TMEM65, TMEM68, TMEM69, TMEM71, TMEM79,
TMEM86A, TMEM87A, TMEM87B, TMPO, TMPPE, TMSB10, TMSB4X, TMT1A, TMX3, TNF, TNFAIP3, TNFRSF13B, TNFRSF14, TNFRSF18, TNFSF10, TNFSF14, TNFSF8, TNIK, TNIP1, TNK2, TNKS2, TNPO1, TNPO2, TNPO3, TNRC6A,
TNRC6B, TNRC6C, TOB1, TOB2, TOGARAM1, TOMM70, TOP2B, TOP3A, TOP3B, TOPBP1, TOPORS, TOR1AIP1, TOR1AIP2, TOR4A, TOX, TP53, TP53BP2, TP53INP1, TP53INP2, TPCN1, TPD52L2, TPM4, TPP2, TPR, TPRA1,
TPRG1L, TPRKB, TPT1, TRA2B, TRAF1, TRAF3, TRAF3IP2, TRAF3IP3, TRAF4, TRAFD1, TRAM1, TRAPPC13, TRAPPC4, TRAPPC6B, TRAT1, TRDMT1, TREML2, TRERF1, TRIB2, TRIM11, TRIM14, TRIM21, TRIM23, TRIM24, TRIM26,
TRIM27, TRIM28, TRIM33, TRIM39, TRIM41, TRIM5, TRIM56, TRIM6-TRIM34, TRIM65, TRIM68, TRIP10, TRIP11, TRIP12, TRIP13, TRIP4, TRMO, TRMT10A, TRMT10C, TRMT112, TRMU, TRPC4AP, TRPM7, TRPV2, TRRAP, TSACC,
TSC22D4, TSEN34, TSHZ1, TSLIG1, TSLIG2, TSNAX, TSPAN13, TSPAN14, TSPAN32, TSPO, TSPYL1, TSPYL3, TSPYL4, TSR1, TSSK6, TST, TTC14, TTC17, TTC19, TTC23, TTC3, TTC32, TTC33, TTC5, TTC9C,
TTF1, TTI2, TTLL5, TUBA1A, TUBA1B, TUBA4A, TUBB, TUBB2B, TUBB4B, TUBGCP4, TUFM, TUT1, TUT4, TUT7, TWF2, TXK, TXLNB, TXLNG, TXN, TXNDC11, TXNDC12, TXNIP, TXNL1, TXNL4B, TYW2,
U2AF1L4, U2AF2, UBA1, UBA52, UBA7, UBAC2, UBALD1, UBALD2, UBAP2, UBASH3A, UBB, UBC, UBE2D1, UBE2D2, UBE2D3, UBE2E3, UBE2G1, UBE2G2, UBE2I, UBE2K, UBE2M, UBE2Q1, UBE2R2, UBE2S, UBE2V1,
UBE3A, UBE4B, UBFD1, UBL5, UBL7, UBLCP1, UBN1, UBP1, UBQLN1, UBQLN2, UBQLN4, UBR1, UBTF, UBXN2A, UBXN4, UCK2, UCKL1, UFC1, UGCG, UHRF2, ULK2, UNC13D, UNK, UPF2, UPF3A,
UPF3B, UQCC3, UQCC4, UQCRC2, UQCRQ, URB2, URI1, URM1, UROS, USB1, USE1, USF1, USF2, USF3, USP1, USP11, USP14, USP15, USP19, USP25, USP28, USP3, USP34, USP38, USP47,
USP48, USP5, USP7, USP9X, USPL1, UTP14A, UTP25, UTP3, UTY, UVSSA, UXT, VAMP1, VAMP2, VAMP4, VAMP8, VANGL2, VARS1, VASP, VAV1, VAV3, VBP1, VCP, VCPIP1, VDAC1, VDAC2,
VGLL4, VIM, VMA21, VPREB1, VPS16, VPS26B, VPS26C, VPS36, VPS37A, VPS52, VPS72, VRK2, VRK3, VWCE, WAC, WAPL, WARS2, WAS, WASF2, WASHC1, WASHC3, WBP1, WBP4, WDFY1, WDR11,
WDR12, WDR13, WDR26, WDR33, WDR37, WDR41, WDR44, WDR45, WDR5, WDR55, WDR62, WDR73, WDR77, WDR82, WDR83, WHRN, WIPF2, WNK1, WSB2, WTAP, WWP2, XAF1, XBP1, XIAP, XKR5,
XKRX, XPA, XPNPEP3, XPO1, XPO5, XPO7, XPR1, XRCC5, XRCC6, XRN1, XRN2, XTBD1, YIPF4, YIPF6, YJU2, YKT6, YME1L1, YPEL3, YPEL5, YTHDC1, YTHDC2, YTHDF3, YWHAB, YWHAE, YWHAG,
YWHAH, YWHAQ, YY1, ZAP70, ZBED4, ZBP1, ZBTB11, ZBTB14, ZBTB18, ZBTB2, ZBTB24, ZBTB34, ZBTB4, ZBTB41, ZBTB44, ZBTB45, ZBTB5, ZBTB6, ZBTB7A, ZBTB7B, ZC3H10, ZC3H12A, ZC3H12B, ZC3H12D, ZC3H4,
ZC3H6, ZC3H7A, ZC3HAV1, ZCCHC8, ZCCHC9, ZCRB1, ZCWPW1, ZDHHC14, ZDHHC15, ZDHHC17, ZDHHC4, ZDHHC5, ZDHHC8, ZDHHC9, ZEB1, ZER1, ZFAND2B, ZFAND3, ZFAND5, ZFC3H1, ZFP14, ZFP3, ZFP36L1, ZFP36L2, ZFP62,
ZFP64, ZFP69, ZFP91, ZFR, ZFTRAF1, ZFX, ZGRF1, ZHX3, ZKSCAN5, ZMAT1, ZMIZ1, ZMYM1, ZMYM2, ZMYM5, ZMYND10, ZMYND11, ZMYND8, ZNF143, ZNF148, ZNF175, ZNF18, ZNF180, ZNF205, ZNF207, ZNF208,
ZNF212, ZNF213, ZNF219, ZNF22, ZNF236, ZNF24, ZNF260, ZNF263, ZNF266, ZNF274, ZNF280C, ZNF280D, ZNF292, ZNF317, ZNF319, ZNF335, ZNF341, ZNF362, ZNF384, ZNF394, ZNF395, ZNF397, ZNF407, ZNF408, ZNF414,
ZNF426, ZNF43, ZNF438, ZNF444, ZNF446, ZNF471, ZNF473, ZNF48, ZNF512B, ZNF518A, ZNF524, ZNF526, ZNF558, ZNF563, ZNF565, ZNF567, ZNF569, ZNF574, ZNF585A, ZNF605, ZNF628, ZNF638, ZNF644, ZNF646, ZNF665,
ZNF668, ZNF669, ZNF672, ZNF676, ZNF687, ZNF706, ZNF710, ZNF717, ZNF740, ZNF761, ZNF770, ZNF780A, ZNF780B, ZNF827, ZNF865, ZNF878, ZNF91, ZNHIT2, ZNRF1, ZNRF2, ZPBP2, ZRANB3, ZRSR2, ZRSR2P1, ZSCAN21,
ZSCAN29, ZSWIM3, ZSWIM4, ZSWIM7, ZUP1, ZYX, ZZEF1, ZZZ3

Set: H3K27ac_thymus_mm9_1
